Organism: Homo sapiens
Source: TargetScanHuman 8.0
Method: default predictions from seed matches in 3' UTRs; a lower score predicts stronger repression

Cumulative weighted context++ score -0.4 or lower (67):
- ABCB8 (ATP binding cassette subfamily B member 8)
- ARHGAP21 (Rho GTPase activating protein 21)
- ARHGEF39 (Rho guanine nucleotide exchange factor 39)
- BTBD6 (BTB domain containing 6)
- CAPRIN2 (caprin family member 2)
- CD72 (CD72 molecule)
- CDIP1 (cell death inducing p53 target 1)
- CMTM5 (CKLF like MARVEL transmembrane domain containing 5)
- CSNK1G1 (casein kinase 1 gamma 1)
- CTDSP2 (CTD small phosphatase 2)
- DEXI (Dexi homolog)
- DKFZP761J1410
- DUSP16 (dual specificity phosphatase 16)
- EIF5 (eukaryotic translation initiation factor 5)
- FAM107B (family with sequence similarity 107 member B)
- FAM124A (family with sequence similarity 124 member A)
- FBXO24 (F-box protein 24)
- GABRB2 (gamma-aminobutyric acid type A receptor subunit beta2)
- GAS2L1 (growth arrest specific 2 like 1)
- HELLS (helicase, lymphoid specific)
- HHAT (hedgehog acyltransferase)
- HSPB6 (heat shock protein family B (small) member 6)
- IDH2 (isocitrate dehydrogenase (NADP(+)) 2)
- IL11 (interleukin 11)
- JDP2 (Jun dimerization protein 2)
- KCNJ13 (potassium inwardly rectifying channel subfamily J member 13)
- KCTD15 (potassium channel tetramerization domain containing 15)
- KRABD4 (KRAB domain containing 4)
- LBH (LBH regulator of Wnt signaling pathway)
- LMCD1 (LIM and cysteine rich domains 1)
- M6PR (mannose-6-phosphate receptor, cation dependent)
- MMD2 (monocyte to macrophage differentiation associated 2)
- MYD88 (MYD88 innate immune signal transduction adaptor)
- NECTIN4 (nectin cell adhesion molecule 4)
- NOP2 (NOP2 nucleolar protein)
- ODF1 (outer dense fiber of sperm tails 1)
- PAX5 (paired box 5)
- PEA15 (proliferation and apoptosis adaptor protein 15)
- PGF (placental growth factor)
- PHACTR4 (phosphatase and actin regulator 4)
- PIP4K2B (phosphatidylinositol-5-phosphate 4-kinase type 2 beta)
- PNO1 (partner of NOB1 homolog)
- POLDIP3 (DNA polymerase delta interacting protein 3)
- PTPN18 (protein tyrosine phosphatase non-receptor type 18)
- RABEPK (Rab9 effector protein with kelch motifs)
- REPIN1 (replication initiator 1)
- RGMA (repulsive guidance molecule BMP co-receptor a)
- SAMD1 (sterile alpha motif domain containing 1)
- SEZ6 (seizure related 6 homolog)
- SIRPB2 (signal regulatory protein beta 2)
- SNX22 (sorting nexin 22)
- SPOCD1 (SPOC domain containing 1)
- ST3GAL3 (ST3 beta-galactoside alpha-2,3-sialyltransferase 3)
- TBC1D16 (TBC1 domain family member 16)
- TMEM150A (transmembrane protein 150A)
- TMEM248 (transmembrane protein 248)
- TRAPPC3L (trafficking protein particle complex subunit 3L)
- UBE2QL1 (ubiquitin conjugating enzyme E2 QL1)
- XYLT1 (xylosyltransferase 1)
- ZBTB3 (zinc finger and BTB domain containing 3)
- ZFAND3 (zinc finger AN1-type containing 3)
- ZFP69B (ZFP69 zinc finger protein B)
- ZNF471 (zinc finger protein 471)
- ZNF704 (zinc finger protein 704)
- ZNF74 (zinc finger protein 74)
- ZNF772 (zinc finger protein 772)
- ZNRF2 (zinc and ring finger 2)

Score from -0.4 to -0.2 (167):
FKBP5 ABCC1 BTBD19 RASSF8 RP11-192H23.4 TSPYL5 HOOK3 ABHD4 PLEKHG3 B4GALNT1 AGFG2 TCP11 AAR2 RNF26 SNX21 PET117 POLR1E RP11-195F19.5 BTG1 DIRAS1 GPRC5C IGFBP5 POFUT1 CCNT2 ABHD17A
NPSR1 SPTBN2 GBX1 GPR137 LPP PPIL4 EI24 ELP6 SLC26A1 TRABD2B SLFN11 SHPK ATP5MF-PTCD1 PIK3CB LINC03040 AREL1 CRISPLD1 RASSF7 TIMP4 KCND3 EPB41L1 GRIN2B HMOX2 BABAM2 KLHDC3
TYSND1 SEPHS1 KCNB1 NDRG3 CLSTN2 EIF4EBP1 FBXO45 RAB31 TOM1L2 CCDC71L PER2 TXLNA SPN C2CD2 PCDH20 PARP16 ZBTB39 TBL1X PIK3IP1 GGCX GOLGA7B AGGF1 RPL28 CCNQ FSTL4
SCIMP TCAIM JPH1 DGCR8 RALY GARRE1 COL27A1 SMURF1 WASF3 FGF5 ZSWIM6 SACK1F NHEJ1 ZNF394 MAFF TRAM2 RHOJ DEDD2 CDH11 ZNF24 RAD23A BMERB1 GPN2 PLEKHO1 BMF
CYB561D1 NNAT KRT1 TNFRSF19 RBM10 PTCD1 PRR29 YPEL2 SORT1 DPYSL2 PSEN1 POU2AF1 R3HDM4 DPP4 GLYCTK ZNF667 SH3PXD2A TRAF3IP2 TMED10 AARS2 ST8SIA2 CRY2 INTS3 SHROOM3 AGO1
ZFP1 SLC2A1 KMT2D MAPRE3 SRGAP2 LMX1B PODN ATP6V1G1 SENP1 DNAJB9 DERL3 AC079354.1 KLF7 CDPF1 ALS2 KLHL25 FUNDC2 ZNF646 JADE2 HEMK1 CCDC80 ASCC2 PHLDB1 AP1G1 PCSK5
AAK1 ZDHHC7 PPP1R3B TMEM245 NFKBID PRKACA ATP1B4 NXN TMEM132E-DT OGT CLCN6 NFAM1 GSKIP NAA40 CELF1 SUFU PGLYRP4

Score weaker than -0.2, or not scored (328):
ABCG8, ABHD15, ABLIM3, ACVRL1, ADCYAP1R1, ADGRB1, ADGRL1, AGAP2, AGO2, AMER3, ANKRD52, ANXA11, AP1S1, AP5M1, APPL2, ARIH2, ARMC10, ARPC4, ASB6, ATG2A, ATP6V0E1, ATP8B2, ATRN, AVL9, AZIN2,
BACE2, BAG4, BAIAP2L1, BAK1, BCL2L13, BCL2L2, BCL9L, BMP2K, BNIPL, BORCS5, BPTF, BRPF3, C10orf105, C21orf91, C22orf39, C6orf89, CACUL1, CADM1, CADM3, CALU, CAMK2G, CAPN12, CASZ1, CBX5, CCDC6,
CCDC97, CCNT1, CCR7, CD47, CDC73, CDK16, CELSR3, CENPO, CENPP, CHD1, CHST7, CLCN5, CLEC10A, CLMN, CLOCK, CMTM4, CNIH4, CNNM2, CNOT1, CNTN2, CNTNAP2, COL22A1, COL23A1, COL4A6, CORO1C,
CPLX2, CRTC2, CSF1, CSNK1A1, CSRNP1, DCAF7, DCPS, DDI2, DELE1, DGKG, DKK3, DMBX1, DNALI1, DNASE1L3, DPYSL3, DRC5, DRG1, DYRK3, DZIP1, EFR3B, EHMT2, ELAVL3, ELP5, ENSA, EPC1,
ERGIC1, EXT1, FAIM2, FAM149B1, FAM162A, FAM168A, FAM32A, FARSB, FBXO33, FBXO41, FGF19, FHIP2B, FLNB, FRMPD3, FRMPD4, FUBP1, GABBR1, GATA6, GATAD2A, GBA1, GDF5-AS1, GDF6, GFRA2, GIT1, GRAMD1B,
GRIK3, GSG1, GUCY1A2, HAUS5, HECTD1, HIF1AN, HNRNPA1, HNRNPA2B1, HPS3, HYCC1, IDE, IGFN1, IL16, IL6R, INPP5K, IP6K1, IPO9, ISY1-RAB43, ITPRIP, JAKMIP2, JMJD7-PLA2G4B, JOSD1, KCNN3, KCTD10, KDM5A,
KIAA1614, KIAA1755, KIF1A, KIF2A, KIF5C, KLHL3, KPNA2, KREMEN2, LCNL1, LEMD2, LGALS8, LHX1, LHX4, LINC02898, LMAN2L, LOX, LRRC14, MALSU1, MAP2K1, MDGA2, MGAT5, MMP24, MOCS1, MRPL3, MRPL52,
MSI2, MSRB1, MSRB3, MTHFD2, MYH9, MYO18B, N4BP3, NACC2, NAP1L4, NAV1, NCAPH2, NDST1, NFIC, NFIX, NFYA, NOLC1, NOVA2, NPEPPS, NPFFR1, NPTXR, NR1I2, NXF1, NXPH3, OARD1, OSBP,
OTUD5, OTUD7A, P2RY2, PAN2, PCDH1, PCF11, PDE10A, PDE1B, PDE2A, PDGFC, PDXDC1, PELP1, PERP, PHF24, PHLPP2, PIGO, PIP5K1A, PLEC, PLPP3, POMT2, POU3F3, PPP4R2, PREX1, PRMT2IP, PRPF4,
PRR5L, PSD2, PTGIS, PTPRJ, PTPRT, RAB11FIP4, RAB43, RAB6B, RAP1A, RASGEF1A, RASL10B, RCC2, RCE1, REPS2, RNF114, RNF121, RNF19B, RNF220, RNF8, RORA, RORB, RP11-644F5.10, RPGRIP1L, RPS6KL1, RRP15,
RSBN1L, RTN4RL1, SACK1G, SAMD14, SAMD4A, SAP30L, SCN1A, SEL1L, SENP5, SEPTIN7, SETD7, SF1, SHC3, SHMT1, SKP1, SLC16A10, SLC24A4, SLC25A16, SLC30A2, SLC35E2A, SLC35E2B, SLC4A4, SLC6A8, SLC7A6, SLCO3A1,
SLFN13, SMAD2, SMAD3, SMC1A, SMG5, SMIM12, SOCS7, SOX12, SP7, SPR, SPRED1, SRC, SREBF2, SRRM4, STAT1, STN1, STX3, STX6, SUSD6, SYT2, SZRD1, TAB1, TCP1, TGFB2, TMEM134,
TMEM135, TMEM178B, TMEM184B, TNKS, TNRC18, TP53INP2, TRPV2, TTC22, TUBB6, TWNK, UBFD1, UBIAD1, UBXN11, UTP4, VKORC1L1, VPS53, WDR55, WDR7, WDTC1, WIPF2, WIZ, YBX2, ZBTB4, ZFAND2B, ZFP36L1,
ZFP91, ZNF423, ZNF436-AS1

microRNA family: miR-3064-5p (seed CUGGCUG)
Members: hsa-miR-3064-5p UCUGGCUGUUGUGGUGUGCAA; hsa-miR-6504-5p UCUGGCUGUGCUGUAAUGCAG
